Cell type: Pericyte, Stomach, Gastric Cancer
Species: Homo sapiens
Database: CellMarker 2.0
Cell Ontology: CL:0000669
Papers: Single-Cell Genomic Characterization Reveals the Cellular Reprogramming of the Gastric Tumor Microenvironment. Clinical cancer research : an official journal of the American Association for 2020 (PMID 32060101) | A Dynamic Transcriptome Map of Different Tissue Microenvironment Cells Identified During Gastric Cancer Development Using Single-Cell RNA Sequencing. Frontiers in immunology 2021 (PMID 34745098)
Tissue: Stomach
Condition: Gastric Cancer

Marker genes (7):
- ACTA2 (actin alpha 2, smooth muscle): experiment (PMID 34745098)
- COXFA4L2 (cytochrome c oxidase hypoxia associated subunit FA4L2): experiment (PMID 34745098)
- MYL9 (myosin light chain 9): experiment (PMID 34745098)
- PDGFRB (platelet derived growth factor receptor beta): experiment (PMID 32060101)
- RDGFRB: experiment (PMID 34745098)
- RGS5 (regulator of G protein signaling 5): experiment (PMID 32060101, 34745098)
- TAGLN (transgelin): experiment (PMID 34745098)
